# rRNA modification

Organism: Danio rerio
Source: Gene Ontology annotations
Aspect: biological process
Evidence codes: IEA electronic annotation

The covalent alteration of one or more nucleotides within an rRNA molecule to produce an rRNA molecule with a sequence that differs from that coded genetically.

Genes annotated directly (3):
- dimt1l (DIM1 dimethyladenosine transferase 1-like (S. cerevisiae)): involved in, IEA
- mettl25b (methyltransferase like 25B): involved in, IEA
- tfb1m (transcription factor B1, mitochondrial): involved in, IEA

Further genes annotated to more specific terms (14):
gar1, ftsj3, rpusd1, nop2, rpusd4, nsun6, fdxacb1, nhp2, dkc1, mettl5, nop10, rpusd2, mrm1, nsun5

Identifier: GO:0000154
Parent terms: is a rRNA processing; is a RNA modification
Child terms with annotated genes: rRNA pseudouridine synthesis (7); rRNA methylation (9)
